# mannosidase activity

Organism: Bos taurus
Source: Gene Ontology annotations
Aspect: molecular function
Evidence codes: IEA electronic annotation

Catalysis of the hydrolysis of mannosyl compounds, substances containing a group derived from a cyclic form of mannose or a mannose derivative.

Genes annotated directly (2):
- MAN2A1 (mannosidase alpha class 2A member 1): enables, IEA
- MAN2A2 (mannosidase alpha class 2A member 2): enables, IEA

Further genes annotated to more specific terms (18):
EDEM1, EDEM2, EDEM3, LOC100336900, LOC107132586, LOC523503, LOC528518, LOC532207, LOC781835, MAN1A1, MAN1A2, MAN1B1, MAN1C1, MAN2B1, MAN2C1, MANBA, MANEA, MANEAL

Identifier: GO:0015923
Parent terms: is a hydrolase activity, hydrolyzing O-glycosyl compounds
Child terms with annotated genes: alpha-mannosidase activity (19); beta-mannosidase activity (1)
